negative regulation of triglyceride metabolic process
Mus musculus, Gene Ontology annotations

Any process that decreases the frequency, rate or extent of the chemical reactions and pathways involving triglyceride, any triester of glycerol.

Identifier: GO:0090209
Parent terms: is a negative regulation of lipid metabolic process; is a regulation of triglyceride metabolic process
Regulates: negatively regulates triglyceride metabolic process
Child terms with annotated genes: negative regulation of triglyceride biosynthetic process (4); negative regulation of triglyceride catabolic process (9)
Aspect: biological process
Evidence codes: IEA electronic annotation; IGI genetic interaction; IMP mutant phenotype; ISO sequence orthology

Genes annotated directly (7):
- Apobec1 (apolipoprotein B mRNA editing enzyme, catalytic polypeptide 1): acts upstream of or within, IGI with Apoe PMID:9240444
- Apoe (apolipoprotein E): acts upstream of or within, IGI with Apobec1 PMID:9240444
- Ccnc (cyclin C): involved in, ISO
- Cdk8 (cyclin dependent kinase 8): involved in, ISO; IEA
- Cidec (cell death-inducing DFFA-like effector c): involved in, IMP PMID:18682832
- Esr1 (estrogen receptor 1 (alpha)): involved in, ISO
- Srebf1 (sterol regulatory element binding transcription factor 1): acts upstream of, ISO

Further genes annotated to more specific terms (13):
- Sorl1 (sortilin-related receptor, LDLR class A repeats-containing)
- Pik3cg (phosphatidylinositol-4,5-bisphosphate 3-kinase catalytic subunit gamma)
- Apoc1 (apolipoprotein C-I)
- Ppp1ca (protein phosphatase 1 catalytic subunit alpha)
- Nr1h4 (nuclear receptor subfamily 1, group H, member 4)
- Pak4 (p21 (RAC1) activated kinase 4)
- Gpld1 (glycosylphosphatidylinositol specific phospholipase D1)
- Sirt1 (sirtuin 1)
- Plin1 (perilipin 1)
- Tmx1 (thioredoxin-related transmembrane protein 1)
- Apoc3 (apolipoprotein C-III)
- Plin5 (perilipin 5)
- Sik1 (salt inducible kinase 1)
